Organism: Homo sapiens
Source: miEAA, GO Annotations indirect mature

microRNAs (21):
hsa-miR-1-3p hsa-miR-137-3p hsa-miR-155-5p hsa-miR-15b-5p hsa-miR-16-5p hsa-miR-205-5p hsa-miR-25-3p hsa-miR-3140-5p hsa-miR-32-5p hsa-miR-33a-5p hsa-miR-3614-3p hsa-miR-363-3p hsa-miR-367-3p hsa-miR-4729 hsa-miR-4766-5p hsa-miR-539-5p hsa-miR-580-3p hsa-miR-646 hsa-miR-9-5p hsa-miR-92a-3p hsa-miR-92b-3p

microRNA set: monoatomic anion:monoatomic cation symporter activity (GO:0015296)
